PMC6798321 F2
Homo sapiens, Enrichr library PFOCR Pathways 2023

Study: PMC6798321
Set type: genes read from a pathway figure of a published paper
Resource: https://pfocr.wikipathways.org/

Genes (12):
- IRF3 (interferon regulatory factor 3)
- TBK1 (TANK binding kinase 1)
- STAT2 (signal transducer and activator of transcription 2)
- STAT1 (signal transducer and activator of transcription 1)
- TLR3 (toll like receptor 3)
- TRIM25 (tripartite motif containing 25)
- TLR7 (toll like receptor 7)
- TLR8 (toll like receptor 8)
- IFNAR2 (interferon alpha and beta receptor subunit 2)
- TRIM6 (tripartite motif containing 6)
- IRF7 (interferon regulatory factor 7)
- MAVS (mitochondrial antiviral signaling protein)
